Organism: Schizosaccharomyces pombe
Source: PomBase single-locus phenotype annotations

Genes whose perturbation gives this phenotype (20):
- alp4 (gamma tubulin complex GCP2 subunit Alp4): alp4+ (wild_type, Overexpression, microscopy) PMID:11080156
- alp6 (gamma tubulin complex GCP3 subunit Alp6): alp6+ (wild_type, Overexpression, microscopy) PMID:11080156
- apl4 (AP-1 complex subunit gamma): apl4delta (deletion, experimental phenotypic) PMID:25373780
- cph2 (Clr6 histone deacetylase-associated PHD protein-2 Cph2): cph2delta (deletion, experimental phenotypic) PMID:25373780
- cuf1 (Cu-sensing transcription factor Cuf1): cuf1delta (deletion, experimental phenotypic) PMID:25373780
- elp3 (elongator complex histone acetyltransferase subunit Elp3): elp3delta (deletion, experimental phenotypic) PMID:25373780
- elp4 (elongator complex subunit Elp4): elp4delta (deletion, experimental phenotypic) PMID:25373780
- elp6 (elongator complex subunit Elp6): elp6delta (deletion, experimental phenotypic) PMID:25373780
- erd1 (EXS domain-containing protein): erd1delta (deletion, experimental phenotypic) PMID:25373780
- kti12 (elongator complex-associated protein Kti2): kti12delta (deletion, experimental phenotypic) PMID:25373780
- med18 (mediator complex subunit Med18): med18delta (deletion, experimental phenotypic) PMID:25373780
- mrp1 (ncRNA): mrp1-RR90 (partial_nucleotide_deletion, Not assayed or wild type, microscopy) PMID:8887563
- pep3 (ubiquitin-protein ligase E3): pep3delta (deletion, experimental phenotypic) PMID:25373780
- pmt1 (DNA methyltransferase): pmt1delta (deletion, experimental phenotypic) PMID:25373780
- rps1002 (40S ribosomal protein eS10): rps1002delta (deletion, experimental phenotypic) PMID:25373780
- sbh1 (translocon beta subunit Sbh1): sbh1delta (deletion, experimental phenotypic) PMID:25373780
- SPOM_SPBC17A3.05C (J domain-containing protein): SPBC17A3.05cdelta (deletion, experimental phenotypic) PMID:25373780
- tsf1 (translation elongation factor EF-Ts Tsf1): tsf1delta (deletion, experimental phenotypic) PMID:25373780
- utp502 (ribonucleoprotein complex protein Utp502): utp502delta (deletion, experimental phenotypic) PMID:25373780
- vps16 (HOPS complex subunit Vps16): vps16delta (deletion, experimental phenotypic) PMID:25373780

Further genes annotated to more specific terms (13):
mal3, alp16, klp6, rgf1, klp8, mto1, klp5, mto2, tea1, gtb1, rsp1, amo1, alp7

Phenotype: long cytoplasmic microtubules
A physical cellular phenotype observed in the vegetative growth phase of the life cycle in which cells form cytoplasmic microtubules that are longer than normal.
Identifier: FYPO:0000233
Synonyms: elongated cytoplasmic microtubules; long cytoplasmic microtubules during vegetative growth; microtubule organization defect, long cytoplasmic microtubules; microtubule organization defects, long cytoplasmic microtubules
Parent terms: is a long microtubules; is a abnormal cytoplasmic microtubules
Child terms with annotated genes: long curved interphase microtubules (12); long interphase microtubules (3); long astral microtubules (1)
